Transcription factor: FOXM1 (forkhead box M1)
Species: Homo sapiens
Database: TransmiR v3, ChIP-seq

Level 1: binding at a predicted promoter (151):
hsa-let-7a-3, hsa-let-7b, hsa-let-7c, hsa-mir-10392, hsa-mir-10395, hsa-mir-10396a, hsa-mir-10399, hsa-mir-10526, hsa-mir-12119, hsa-mir-12136, hsa-mir-1234, hsa-mir-1243, hsa-mir-125b-1, hsa-mir-125b-2, hsa-mir-1263, hsa-mir-1293, hsa-mir-1301, hsa-mir-1302-10, hsa-mir-1302-2, hsa-mir-1302-3, hsa-mir-141, hsa-mir-144, hsa-mir-1469, hsa-mir-151a, hsa-mir-1537,
hsa-mir-15a, hsa-mir-16-1, hsa-mir-1972-1, hsa-mir-1972-2, hsa-mir-200c, hsa-mir-26b, hsa-mir-296, hsa-mir-298, hsa-mir-3074, hsa-mir-30a, hsa-mir-30b, hsa-mir-30c-1, hsa-mir-30d, hsa-mir-30e, hsa-mir-3128, hsa-mir-3143, hsa-mir-3150b, hsa-mir-3159, hsa-mir-3183, hsa-mir-320b-1, hsa-mir-3605, hsa-mir-3613, hsa-mir-3648-2, hsa-mir-3660, hsa-mir-3675,
hsa-mir-3679, hsa-mir-3680-2, hsa-mir-3681, hsa-mir-3927, hsa-mir-3936, hsa-mir-4256, hsa-mir-4257, hsa-mir-4260, hsa-mir-4265, hsa-mir-4317, hsa-mir-4322, hsa-mir-4328, hsa-mir-4425, hsa-mir-4429, hsa-mir-4437, hsa-mir-4439, hsa-mir-4455, hsa-mir-4457, hsa-mir-4477b, hsa-mir-4484, hsa-mir-4486, hsa-mir-4493, hsa-mir-4505, hsa-mir-4507, hsa-mir-4514,
hsa-mir-4515, hsa-mir-4518, hsa-mir-451a, hsa-mir-4537, hsa-mir-4538, hsa-mir-4539, hsa-mir-4632, hsa-mir-4640, hsa-mir-4645, hsa-mir-4655, hsa-mir-4659b, hsa-mir-4667, hsa-mir-4672, hsa-mir-4690, hsa-mir-4732, hsa-mir-4736, hsa-mir-4746, hsa-mir-4747, hsa-mir-4763, hsa-mir-4793, hsa-mir-4796, hsa-mir-484, hsa-mir-492, hsa-mir-5087, hsa-mir-5093,
hsa-mir-5196, hsa-mir-548aw, hsa-mir-548d-2, hsa-mir-548o, hsa-mir-548s, hsa-mir-548z, hsa-mir-551a, hsa-mir-564, hsa-mir-568, hsa-mir-5703, hsa-mir-5706, hsa-mir-582, hsa-mir-584, hsa-mir-6077, hsa-mir-6090, hsa-mir-6132, hsa-mir-614, hsa-mir-629, hsa-mir-646, hsa-mir-6504, hsa-mir-6506, hsa-mir-6513, hsa-mir-6529, hsa-mir-661, hsa-mir-664b,
hsa-mir-6738, hsa-mir-6741, hsa-mir-6752, hsa-mir-6775, hsa-mir-6784, hsa-mir-6787, hsa-mir-6811, hsa-mir-6823, hsa-mir-6828, hsa-mir-6829, hsa-mir-6859-2, hsa-mir-6863, hsa-mir-6872, hsa-mir-6875, hsa-mir-6881, hsa-mir-7-3, hsa-mir-759, hsa-mir-7845, hsa-mir-7846, hsa-mir-7854, hsa-mir-8072, hsa-mir-8078, hsa-mir-8082, hsa-mir-9898, hsa-mir-9903,
hsa-mir-99a

Level 2: binding at a promoter supported by high-throughput data (115):
hsa-mir-6827 hsa-mir-1229 hsa-mir-16-2 hsa-mir-5089 hsa-mir-7111 hsa-mir-5695 hsa-mir-6840 hsa-mir-648 hsa-mir-6821 hsa-let-7f-2 hsa-mir-6783 hsa-mir-6849 hsa-mir-6878 hsa-mir-15b hsa-mir-6793 hsa-mir-6816 hsa-mir-4748 hsa-mir-3146 hsa-mir-4651 hsa-mir-6832 hsa-mir-3652 hsa-mir-4804 hsa-mir-588 hsa-mir-4435-1 hsa-mir-4642
hsa-mir-4659a hsa-mir-612 hsa-mir-548d-1 hsa-mir-3942 hsa-mir-3619 hsa-mir-613 hsa-mir-454 hsa-mir-4657 hsa-mir-5692b hsa-mir-4523 hsa-mir-7847 hsa-mir-6803 hsa-mir-98 hsa-mir-3610 hsa-mir-4422 hsa-mir-942 hsa-mir-1178 hsa-mir-3611 hsa-mir-320b-2 hsa-mir-6748 hsa-mir-4258 hsa-mir-148b hsa-mir-1302-11 hsa-mir-6766 hsa-mir-100
hsa-mir-301a hsa-mir-3122 hsa-mir-4706 hsa-mir-4438 hsa-mir-4263 hsa-mir-6859-3 hsa-mir-3165 hsa-mir-4511 hsa-mir-6767 hsa-mir-5582 hsa-mir-4435-2 hsa-mir-5003 hsa-mir-4512 hsa-mir-1278 hsa-mir-8055 hsa-mir-6874 hsa-mir-146a hsa-mir-130b hsa-mir-3618 hsa-mir-6844 hsa-mir-6776 hsa-mir-762 hsa-mir-301b hsa-mir-4448 hsa-mir-4452
hsa-mir-3115 hsa-mir-1306 hsa-mir-32 hsa-mir-6797 hsa-mir-3651 hsa-mir-6859-1 hsa-mir-548o-2 hsa-mir-1236 hsa-mir-3192 hsa-mir-1248 hsa-mir-933 hsa-mir-609 hsa-mir-4485 hsa-mir-3944 hsa-mir-3655 hsa-mir-4506 hsa-mir-186 hsa-mir-1302-5 hsa-mir-3153 hsa-mir-3142 hsa-mir-5009 hsa-mir-6804 hsa-mir-4756 hsa-mir-3150a hsa-mir-1281
hsa-mir-21 hsa-let-7a-2 hsa-mir-638 hsa-mir-5094 hsa-mir-3198-2 hsa-mir-1825 hsa-mir-6802 hsa-mir-939 hsa-mir-103a-1 hsa-mir-6889 hsa-mir-6825 hsa-mir-33a hsa-mir-548u hsa-mir-6769a hsa-mir-7976
